MP_ABNORMAL_SIXTH_PHARYNGEAL_ARCH_MORPHOLOGY
Mus musculus, MSigDB 2026.2.Mm, Mammalian Phenotype Ontology

any structural anomaly of the sixth arch which contributes to the development of the sternocleidomastoid and trapezius muscles

Exact source: MP:0006347

Members (16):
Plxnd1 B9d2 Nrp1 Rdh10 Tbx2 Sh3pxd2a Smg9 Rpgrip1l Tbx1 Pax3 Vegfa Traf6 Prrc2b Mrtfb Chd7 Pitx2
